Organism: Homo sapiens
Source: Harmonizome dataset Rummagene Transcription Factor Associations 2026
Set type: transcription factor
Association: gene-transcription factor associations from automated text-mining of biomedical literature
Measurement: association by text-mining

Genes (18):
ESYT1, ASNS, BBS9, CRADD, KCNN1, IWS1, KCNJ8, NCDN, DTX3, TCTA, RGL4, STK11IP, CLASRP, PCOLCE, FAM228B, ESPNL, LRIT3, VPREB3

Set: PMC7616986-EMS181817-supplement-Supplemenatry_tables.pdf-366-MIXL1_MIXL1
Study: PMC7616986
